GO term: endosome membrane
Species: Gallus gallus
Database: Gene Ontology annotations
Description: The lipid bilayer surrounding an endosome.
Identifier: GO:0010008
Synonyms: endosomal membrane
Parent terms: is a cytoplasmic vesicle membrane; is a bounding membrane of organelle; part of endosome
Child terms with annotated genes: ESCRT I complex (11); ESCRT II complex (2); ESCRT III complex (10); cytoplasmic side of endosome membrane (6); early endosome membrane (112); late endosome membrane (117); Vps55/Vps68 complex (3); endolysosome membrane (5); recycling endosome membrane (68); postsynaptic endosome membrane (2); presynaptic endosome membrane (1)
Aspect: cellular component
Evidence codes: IBA biological aspect of ancestor; IDA direct assay; IEA electronic annotation; ISS sequence or structural similarity

Genes annotated directly (8):
- ACAP2 (ArfGAP with coiled-coil, ankyrin repeat and PH domains 2): is active in, IBA | located in, IEA; ISS
- LAMP1 (lysosomal associated membrane protein 1): located in, IDA PMID:2871029; IDA PMID:3107839; IEA
- RILP (Rab interacting lysosomal protein): is active in, IEA
- SLC26A9 (solute carrier family 26 member 9): is active in, IEA
- SRC (SRC proto-oncogene, non-receptor tyrosine kinase): located in, IDA PMID:1378446; IEA
- TLR4 (toll like receptor 4): is active in, IEA
- VAC14 (Vac14, PIKFYVE complex component): is active in, IBA | located in, IEA; ISS
- WDR44 (WD repeat domain 44): is active in, IBA; IEA

Genes annotated directly: located in, IEA (90):
- SNX13 (sorting nexin 13)
- NCF4 (neutrophil cytosolic factor 4)
- ABCG4 (ATP binding cassette subfamily G member 4)
- LEPROT (leptin receptor overlapping transcript)
- LAMP3 (lysosomal associated membrane protein 3)
- SLC30A2 (solute carrier family 30 member 2)
- MFSD8 (major facilitator superfamily domain containing 8)
- VPS26A (VPS26, retromer complex component A)
- VPS37B (VPS37B subunit of ESCRT-I)
- SNX8 (sorting nexin 8)
- ZFYVE27 (zinc finger FYVE-type containing 27)
- LOC107049991 (EH domain-containing protein 2-like)
- NTRK2 (neurotrophic receptor tyrosine kinase 2)
- TMBIM1 (transmembrane BAX inhibitor motif containing 1)
- USP8 (ubiquitin specific peptidase 8)
- LOC428421
- SNF8 (SNF8, ESCRT-II complex subunit)
- TPCN2 (two pore segment channel 2)
- ZDHHC1 (zinc finger DHHC-type containing 1)
- SNX17 (sorting nexin 17)
- TFRC (transferrin receptor)
- TYRP1 (tyrosinase related protein 1)
- NAPEPLD (N-acyl phosphatidylethanolamine phospholipase D)
- TMEM165 (transmembrane protein 165)
- SORT1 (sortilin 1)
- ABCC5 (ATP binding cassette subfamily C member 5)
- STEAP3 (STEAP3 metalloreductase)
- ARHGAP10 (Rho GTPase activating protein 10)
- VPS45 (vacuolar protein sorting 45 homolog)
- MRC5 (mannose receptor C-type 5)
- AQP4 (aquaporin 4)
- PI4K2A (phosphatidylinositol 4-kinase type 2 alpha)
- MCOLN2 (mucolipin 2)
- VTA1 (vesicle trafficking 1)
- GNPNAT1 (glucosamine-phosphate N-acetyltransferase 1)
- RAB8B (RAB8B, member RAS oncogene family)
- MCOLN3 (mucolipin 3)
- SLC15A4 (solute carrier family 15 member 4)
- KIF13A (kinesin family member 13A)
- MRC3 (mannose receptor C-type 3)
- TLR3 (toll like receptor 3)
- HTR4 (5-hydroxytryptamine receptor 4)
- VPS35 (VPS35 retromer complex component)
- RET (ret proto-oncogene)
- EGFR (epidermal growth factor receptor)
- RHOBTB2 (Rho-related BTB domain containing 2)
- VPS29L (VPS29 retromer complex component like)
- CTSD (cathepsin D)
- IGF2R (insulin like growth factor 2 receptor)
- CD63 (CD63 molecule)
- CHMP1B (charged multivesicular body protein 1B)
- VPS41 (VPS41 subunit of HOPS complex)
- VPS4A (vacuolar protein sorting 4 homolog A)
- ATP6AP2 (ATPase H+ transporting accessory protein 2)
- SLC6A4 (solute carrier family 6 member 4)
- CPTP (ceramide-1-phosphate transfer protein)
- FIG4 (FIG4 phosphoinositide 5-phosphatase)
- MYO1B (myosin IB)
- MARCHF2 (membrane associated ring-CH-type finger 2)
- ERBB2 (erb-b2 receptor tyrosine kinase 2)
- STEAP4 (STEAP4 metalloreductase)
- ABCB6 (ATP binding cassette subfamily B member 6)
- WDR81 (WD repeat domain 81)
- A0A8V1ABB1
- RAB7A (RAB7A, member RAS oncogene family)
- DTNBP1 (dystrobrevin binding protein 1)
- SNX16 (sorting nexin 16)
- RFFL (ring finger and FYVE like domain containing E3 ubiquitin protein ligase)
- VPS16 (VPS16 core subunit of CORVET and HOPS complexes)
- LOC107056274 (rho-related BTB domain-containing protein 2-like)
- LOC107054634 (lipopolysaccharide-induced tumor necrosis factor-alpha factor homolog)
- FURIN (furin, paired basic amino acid cleaving enzyme)
- ABCA2 (ATP binding cassette subfamily A member 2)
- LAMP5 (lysosomal associated membrane protein family member 5)
- DCSTAMP (dendrocyte expressed seven transmembrane protein)
- EHD4 (EH domain containing 4)
- EHD3 (EH domain containing 3)
- MRC4 (mannose receptor C-type 4)
- OCA2 (OCA2 melanosomal transmembrane protein)
- RHOBTB1 (Rho related BTB domain containing 1)
- SNX5 (sorting nexin 5)
- MCOLN1 (mucolipin 1)
- STEAP2 (STEAP2 metalloreductase)
- CLCN5 (chloride voltage-gated channel 5)
- VPS4B (vacuolar protein sorting 4 homolog B)
- ABCB11 (ATP binding cassette subfamily B member 11)
- TMEM45B (transmembrane protein 45B)
- CHMP6 (charged multivesicular body protein 6)
- SCYL2 (SCY1 like pseudokinase 2)
- PIKFYVE (phosphoinositide kinase, FYVE-type zinc finger containing)

Genes annotated directly: located in, IEA; ISS (12):
- FZD7 (frizzled class receptor 7)
- VPS29 (VPS29 retromer complex component)
- WDR91 (WD repeat domain 91)
- SLC46A1 (solute carrier family 46 member 1)
- RAB10 (RAB10, member RAS oncogene family)
- SLC48A1 (solute carrier family 48 member 1)
- ITM2B (integral membrane protein 2B)
- LAMP2 (lysosomal associated membrane protein 2)
- VPS53 (VPS53 subunit of GARP complex)
- BECN1 (beclin 1)
- DIO3 (deiodinase, iodothyronine type III)
- SPPL2C (signal peptide peptidase like 2C)

Genes annotated directly: is active in, IBA | located in, IEA (13):
- APPL2 (adaptor protein, phosphotyrosine interacting with PH domain and leucine zipper 2)
- ABHD17A (abhydrolase domain containing 17A)
- ANKFY1 (ankyrin repeat and FYVE domain containing 1)
- RAB23 (RAB23, member RAS oncogene family)
- CLCN4 (chloride voltage-gated channel 4)
- TBC1D5 (TBC1 domain family member 5)
- AP3D1 (adaptor related protein complex 3 delta 1 subunit)
- SNX1 (sorting nexin 1)
- VPS13A (vacuolar protein sorting 13 homolog A)
- ACAP1 (ArfGAP with coiled-coil, ankyrin repeat and PH domains 1)
- PLEKHM2 (pleckstrin homology and RUN domain containing M2)
- ACAP3 (ArfGAP with coiled-coil, ankyrin repeat and PH domains 3)
- CATSPER4 (cation channel sperm associated 4)

Genes annotated directly: is active in, IBA (8):
SLC11A2, VPS13C, VPS13D, SLC11A1, ABHD17C, A0A8V0Z6U3, RAB35, ABHD17B

Genes annotated directly: located in, ISS; IEA (10):
- ANXA1 (annexin A1)
- ARF6 (ADP ribosylation factor 6)
- ARHGAP26 (Rho GTPase activating protein 26)
- LITAF (lipopolysaccharide induced TNF factor)
- NSG1 (neuronal vesicle trafficking associated 1)
- RAB11A (RAB11A, member RAS oncogene family)
- RAB8A (RAB8A, member RAS oncogene family)
- SORL1 (sortilin related receptor 1)
- TMEM175 (transmembrane protein 175)
- TOM1 (target of myb1 membrane trafficking protein)

Further genes annotated to more specific terms (205):
ATP11B SLC35D3 VTI1B UBXN6 NEU3 RAB11FIP3 RAP2A CLVS1 CMTM6 UBAP1L ZFYVE16 PLEKHF2 VPS33B EPHA8 PACSIN2 PPP1R21 LDLRAD4 TMEM9 GPR65 OSBPL6 SNX4 CFTR DIAPH3 SLC5A7 MHCY2B2
RNF13 RAB11AL SLC29A3 A0A8V0X9R3 VAMP7 ENTREP1 SPPL2A LAMTOR2 LAMTOR3 CYB561A3 LAMTOR1 A0A8V0Z084 CLCN3 MTMR2 VPS33A PLD1 ARL8A DMA GGA3 STARD3 SLC31A1 SCAMP5 VOPP1 GGA2 RCC2
RAB11FIP2 RAB39A ARL8BL MARCHF3 OCRL CHMP4C SLC9A5 RAB17 UBAP1 STX10 VPS18 A0A8V0Y0L8 NOTCH1 MARCHF8 NDRG1 MHCY2B7 MREG MVB12A TMEM173 SCAMP3 MKLN1 DMB1 TSPAN15 SLC30A10 INPP5B
CDIP1 TMEM63B DMB2 LAPTM4B EEA1 RAB11FIP4 ATP13A2 ABHD6 RAC1 LEPROTL1 ATP10B RAB5B ATG9A SLC31A2 A0A8V0YC00 ATP13A4 TMEM59 SLC9A7 RUFY1 LZTR1 MARCHF1 ABCA5 ZFYVE28A WASHC1 SLC30A3
ANP32E RMC1 A0A8V0ZAK7 VAMP4 NTRK1 SLC9A3 ANXA6 PLPP2 CHMP2A SLC1A1 SNX19 CHMP5 DOP1B HGS RAB14 SNX2 RAB11FIP1 GGA1 B2M RAB12 SYNDIG1 SLC9A6 BLB2 EPHA4 SLC9A8
STAM EPHB1 CHMP3 LOC419080 TMEM55A TECPR1 VPS11 DAGLA SLC26A7 PMEL SNX18 PI4K2B RAP2B VPS37C HMP19 ATP7A PLD3 SH3GL1 TSPAN15L SCAMP4 ATP9A RAB5C ITCH P23068 TMEM207
STX12 VPS37D ATP13A5 TMEM184A MYOF SLC38A9 SNX21 STX11 ATP13A3 UEVLD AP5M1 CLVS2 PDLIM4 RAB21 TMEM63A SNX27 SLC9A9 TMEM163 BLB1 CDC50A DYNC1LI1 APP MAPKAP1 ARL8B WASHC2C
TMEM50B KCNH1 CHMP4B CHMP1A SH3GL3 SNX20 STARD3NL PMEPA1 LAPTM4A ZFYVE9 CHMP2B ZDHHC2 TASL CHMP7 MVB12B VPS36 NPC1 DYSF ZFYVE28B PLEKHB2 ARC TMEM106B PIP4P1 MICALL1 MHCY2B1
VPS37A STAM2 APPL1 SLC30A4 INPP4A
